GOBP_POSITIVE_REGULATION_OF_NUCLEAR_CELL_CYCLE_DNA_REPLICATION
Homo sapiens, MSigDB 2026.2.Hs, GO biological process

positive regulation of nuclear cell cycle DNA replication

Exact source: GO:0010571

Members (6):
DBF4, CDC7, DBF4B, ATRX, WIZ, INO80
